Organism: Gallus gallus
Source: miRDB v6.0
Method: targets predicted by MirTarget, scored from 50 to 100; a score above 80 is most likely real

Predicted targets, score 80 to 90 (39):
- ARHGAP24 (Rho GTPase activating protein 24)
- AURKB (aurora kinase B)
- CD226 (CD226 molecule)
- CDH11 (cadherin 11)
- CEP95 (centrosomal protein 95)
- COMTD1 (catechol-O-methyltransferase domain containing 1)
- DLG5 (discs large MAGUK scaffold protein 5)
- DUSP27 (dual specificity phosphatase 27 (putative))
- FGA (fibrinogen alpha chain)
- FKBP14 (FK506 binding protein 14)
- FRK (fyn related Src family tyrosine kinase)
- GPHN (gephyrin)
- GYS2 (glycogen synthase 2)
- HACD2 (3-hydroxyacyl-CoA dehydratase 2)
- HEBP1 (heme binding protein 1)
- HSPA12A (heat shock protein family A (Hsp70) member 12A)
- ITFG2 (integrin alpha FG-GAP repeat containing 2)
- ITGB6 (integrin subunit beta 6)
- KDELC2 (KDEL motif containing 2)
- LCT (lactase)
- LOC101751545 (cyclin-dependent kinase inhibitor 1-like)
- LOC428335 (hyperpolarization activated cyclic nucleotide-gated potassium channel 2)
- METTL4 (methyltransferase like 4)
- MIB1 (mindbomb E3 ubiquitin protein ligase 1)
- MIER3 (MIER family member 3)
- MZT1 (mitotic spindle organizing protein 1)
- PBX3 (PBX homeobox 3)
- PCCB (propionyl-CoA carboxylase beta subunit)
- PHACTR2 (phosphatase and actin regulator 2)
- PPP1R16B (protein phosphatase 1 regulatory subunit 16B)
- RABEP1 (rabaptin, RAB GTPase binding effector protein 1)
- RCBTB2 (RCC1 and BTB domain containing protein 2)
- RPA3 (replication protein A3)
- SALL1 (spalt like transcription factor 1)
- TET2 (tet methylcytosine dioxygenase 2)
- TM9SF3 (transmembrane 9 superfamily member 3)
- TSPAN13 (tetraspanin 13)
- VAV3 (vav 3 guanine nucleotide exchange factor)
- ZNF608 (zinc finger protein 608)

Predicted targets, score 90 to 100 (17):
API5 CCDC127 CLDN34 DCTD LEPROTL1 MMD MPHOSPH8 MRPL35 MRPL48 NBEA NHLRC3 NPAS3 PFKFB4 RANBP3L TAOK1 TPT1 XKR6

Transcript models since retired from RefSeq, score 80 or more (28):
- XM_004935339
- XM_004941111
- XM_004941112
- XM_004949695
- XM_015276224
- XM_015276233
- XM_015276235
- XM_015276421
- XM_015276428
- XM_015276489
- XM_015276490
- XM_015276493
- XM_015277523
- XM_015277530
- XM_015280972
- XM_015282331
- XM_015282582
- XM_015285377
- XM_015285991
- XM_015286157
- XM_015287541
- XM_015290832
- XM_015291547
- XM_015295800
- XM_015295808
- XM_015295814
- XM_015295822
- XM_015295825

microRNA: gga-miR-1795
